# DNMT1 (DNA methyltransferase 1)

Organism: Homo sapiens
Source: ChEA3 tissue library, colon
Content: genes co-expressed with the factor in samples of this tissue

Co-expressed genes (300):
SSRP1, NAT10, CHAF1A, MCM3, UHRF1, NUP188, NOC2L, SF3B2, CCT7, LMNB2, STIP1, SNRNP200, PARP1, TCOF1, KIFC1, CAD, SHCBP1, NCAPG, DDX46, MCM4, MKI67, PRPF8, EXOSC9, MCM5, TYMS,
EFTUD2, RPA1, CDC6, TIMELESS, KIF2C, GTPBP4, QSOX2, UBE2O, ILF3, MCM6, TACC3, NUCLEOLIN, GTF3C1, TRAP1, NCAPD2, FTSJ3, PARP2, KPNB1, DHX37, SUPT16H, ALYREF, HSP90AB1, CLSPN, GTSE1, NOP14,
KHSRP, NCAPD3, MTHFD1L, CCT8, POLR3G, CHD5, NASP, UTP18, HNRNPM, MCM2, EIF4G1, CBX2, PRMT1, RUVBL2, MCM10, HMGB2, XPO5, PRC1, CDCA5, TSSK5P, DHX30, PPM1G, CDK2, NOP2, ENTR1,
POMGNT2, ATAD3A, GEMIN4, TRIM28, NME1, BIRC5, USP5, ELAVL1, NCAPH, TPX2, TP73, RRP1B, MCM7, KPNA2, ELAC2, WDR5, PTBP1, CDT1, PRMT5, CHD4, NCAPG2, BOP1, EME1, TCP1, LMNB1,
CCT3, DHX33, ORC1, MCIDAS, INCENP, UBFD1, GABRQ, BUB1, MCMBP, PRPF4, IPO4, KIF18B, ARHGAP11A, CDCA4, CCNF, TNNT1, KIF23, SRP68, SPAG5, POLR3H, FOXK2, ESPL1, DHX9, TFDP1, BMS1,
IPO9, EZH2, TICRR, PA2G4, PPP5C, TUBGCP3, NUP93, TBCD, KDM1A, PLK1, POLR1A, CDCA8, MAD2L1, PSIP1, ILF2, EXO1, UTP4, ABCF2, VARS1, RFWD3, RECQL4, MDC1, PBK, PPAN-P2RY11, DDX42,
POP1, XRCC6, RAD23B, PKN3, CCNE1, SNRPB, RNPS1, CDC20, FEN1, LYAR, SAE1, RCC2, ADGRL1, SERBP1, SMARCC1, OTX1, TWNK, TSR1, PPRC1, FANCG, ADSL, CCT2, KHDRBS1, WNT10B, RP13-685P2.7,
POLD1, USP39, HSP90AA1, THOP1, EIF3A, GTF3C4, HOXC9, CTU2, MYBBP1A, TCF3, CKAP2L, SNAPC4, FOXM1, TMEM201, MRM3, SF3B3, B4GALNT1, GINS2, RAC3, PLK4, WDR3, AC068134.10, RAD54L, PAICS, PDCD11,
KIF4A, CEP55, CCNB1, RRM1, EXOSC2, GTPBP3, DNAAF5, CKAP5, XRCC5, CDC25A, CBX1, MRTO4, CDC7, SLBP, PFAS, C1QBP, FARSA, PABPC4, CTD-2318O12.1, CCDC137, TMEM221, RAN, CCT6A, RNASEH2A, FRMD5,
FUBP3, FANCI, GPATCH4, ANKRD11, MAGEB2, WDR46, HASPIN, FASN, RANGAP1, CDC45, PPAT, MEIOSIN, LDHB, EPOP, SRRT, NAA15, RACGAP1, FKBP4, RP11-673C5.1, ABHD10, CCT5, BUB1B, BLM, PCGF6, PMPCA,
GEMIN5, BYSL, NSD2, DIRAS1, PAK6, SPINDOC, RRP9, ZWINT, PGAM5, PSMD11, TRIM37, ACTR5, NT5C3B, NUP107, ZNF367, ZBTB39, BAZ1B, WDCP, CIP2A, GAL, SLC39A6, ASIC1, HEATR6, GNL2, CPNE7,
TUBG1, SET, ZMYND19, AATF, NUP160, RP11-381E24.1, LARGE2, FBXO41, FOXD4, TEDC2, U2AF2, CENPO, HNRNPU, DDB1, KNSTRN, DDX1, MAPK12, MRPS23, UNC13A, URB1, M1AP, POLR1E, IPO5, GART, KIF20A
